Set: TG(18:3(6Z,9Z,12Z)/22:6(4Z,7Z,10Z,13Z,16Z,19Z)/22:2(13Z,16Z))
Species: Homo sapiens
Database: Harmonizome dataset HMDB Metabolites of Enzymes
Link: http://www.hmdb.ca/metabolites/HMDB53241
Set type: metabolite
Association: protein-metabolite associations by manual literature curation
Measurement: association by literature curation

Genes (34):
- APOA1 (apolipoprotein A1)
- APOA4 (apolipoprotein A4)
- APOA5 (apolipoprotein A5)
- APOB (apolipoprotein B)
- APOC3 (apolipoprotein C3)
- APOE (apolipoprotein E)
- CD36 (CD36 molecule (CD36 blood group))
- CEL (carboxyl ester lipase)
- CES1 (carboxylesterase 1)
- CETP (cholesteryl ester transfer protein)
- CPT1A (carnitine palmitoyltransferase 1A)
- CPT1B (carnitine palmitoyltransferase 1B)
- CPT2 (carnitine palmitoyltransferase 2)
- DGAT1 (diacylglycerol O-acyltransferase 1)
- DGAT2 (diacylglycerol O-acyltransferase 2)
- LIPA (lipase A, lysosomal acid type)
- LIPC (lipase C, hepatic type)
- LIPE (lipase E, hormone sensitive type)
- LIPF (lipase F, gastric type)
- LIPG (lipase G, endothelial type)
- LPL (lipoprotein lipase)
- MGLL (monoglyceride lipase)
- MOGAT1 (monoacylglycerol O-acyltransferase 1)
- MOGAT2 (monoacylglycerol O-acyltransferase 2)
- MOGAT3 (monoacylglycerol O-acyltransferase 3)
- MTTP (microsomal triglyceride transfer protein)
- P4HB (prolyl 4-hydroxylase subunit beta)
- PLB1 (phospholipase B1)
- PNLIP (pancreatic lipase)
- PNLIPRP1 (pancreatic lipase related protein 1)
- PNLIPRP2 (pancreatic lipase related protein 2 (gene/pseudogene))
- PNPLA3 (patatin like domain 3, 1-acylglycerol-3-phosphate O-acyltransferase)
- PNPLA4 (patatin like domain 4, phospholipase and triacylglycerol lipase)
- SLC27A1 (solute carrier family 27 member 1)
